Gene list: NCIH2882
Species: Homo sapiens
Database: Harmonizome dataset DepMap CRISPR Gene Dependency
Description: Lung Squamous Cell Carcinoma cell line (Cancer Dependency Map)
Link: https://depmap.org/portal/cell_line/ACH-000700
Set type: cell line
Association: gene-cell line associations by sensitivity of cell line to gene knockdown
Measurement: relative cell proliferation

Genes (1083):
PLS3, TMIE, TBXA2R, RS1, CCKBR, HINT3, CACNA1E, ACTN2, PCSK5, KCNIP1, DHTKD1, RBP1, FAM47B, KRTAP12-3, OTUD6A, UBE4A, IFI27L1, MOB2, ZSCAN9, TRIM15, FAM43A, CXCR3, DOP1B, FHIP1A, ALDH1A3,
ZDHHC14, ANKRD9, LIX1, SLC41A2, DIPK1C, OLIG1, TMOD2, MBD4, DOCK4, C3orf80, MGST2, MIA3, MTNR1A, CNPY1, LIN7B, EFCC1, GSTCD, ZIC4, RGS14, ZNF358, PTPRO, GDF10, PITX3, POU5F2, NUAK1,
CLDN22, CYP2B6, MACROH2A2, RCAN2, TLCD3A, SFXN4, ART1, CABYR, NUCKS1, ABLIM1, SLC25A13, CPN1, RBMS2, LAMA2, NAAA, CFH, HBM, HEY2, PRNP, TEX38, PKP3, TM4SF1, CA10, GPANK1, SPARC,
MAN2C1, ZNF829, ADIPOQ, FUOM, PPP1R42, PCDH8, CNBD1, IRGQ, SYP, TLR10, ATP7B, SERPINB10, TXNDC5, HOXA4, STYXL2, PLXNA4, JCAD, SH2D3A, WDR72, PTPRF, TUBB1, NYNRIN, CLEC4E, CAPN6, PPM1H,
TMEM171, USP13, HIPK3, RNF32, RAB3IP, IL17RC, FCRL2, TJP2, ARHGEF39, NEDD4, CA13, AREG, GLMP, GREM2, PROSER2, LNPEP, PHETA2, GALR2, HNRNPLL, COLEC12, KCNK15, HGSNAT, EPM2A, GPA33, GPR174,
COTL1, GPR62, CBX2, CST5, RAD52, PAGE4, OPN3, POMT2, RBP4, TREX2, RPRML, TGM1, TRPM4, CEACAM3, STC1, TMEM212, RMDN2, PDIA5, SHOX2, TOMM20L, ITPRIPL2, CDON, CDC42EP4, MLYCD, MGAT5B,
TAGAP, ABRA, ITPRIP, NLGN1, PAFAH1B3, USP2, CIZ1, IL1RN, TNFRSF10D, KCNH3, PSORS1C1, STRA6, ARMCX2, ADGRB1, CT47B1, DBF4B, SPATA31A1, CD8A, TMEM35A, ST8SIA6, ERO1A, THEM6, ACAP1, SPACA9, PCDHA3,
KLK13, FMC1, ZXDC, SLC35A4, NKX6-2, COMT, PSEN1, OR2T4, SMARCAD1, PODN, CRYAA, DHRS9, PHF21B, IRX1, IGF2BP3, ZBTB8A, OR2M4, TMEM231, ACTR3C, TAP1, KRTAP1-1, GFPT2, CAAP1, OR5B3, GP1BB,
OR7E24, ZNF772, CAPNS1, CRYM, PCDHA2, AMDHD1, KLHL32, ARHGAP4, FAM43B, CLIP4, MPDZ, CFAP418, TOGARAM1, ROS1, NME1, CCDC134, OR6V1, SLC12A8, SLC5A7, PCDHGA12, F11R, SLC7A7, LINGO1, AP1AR, NEK7,
FAM124A, ISG20, PPM1M, TNNC1, SRR, CCL28, NNMT, ZFP90, C10orf71, TMEM39A, VWA5A, SACK1G, GCNT1, SMTNL2, TAAR8, CKB, TMPPE, MYO1F, PIK3R2, ADGRL1, EVI5L, HACD2, KCNQ4, PHLDB2, EVA1A,
CETN3, PANX3, TNFAIP2, MSRA, TRIM17, CMTM8, JRKL, VGLL1, HYAL2, TMEM121B, MYLK, CLDN11, KRTAP27-1, OR56B4, GPATCH2L, ASAH2, GAS7, MAGEB10, ZNF34, ACTL10, OR2G3, TMEM178A, SLCO2A1, KANK3, SUN3,
NICOL1, PITX1, SIAE, SLC34A1, H1-0, KANK1, SPATS1, ANKRD33B, VMO1, UBQLNL, NRL, EFNA1, NAGPA, XIAP, CAPSL, IRF3, CEP68, GCG, RGS3, STX10, MTFR2, DYRK1B, MAP7, PICK1, GIMAP2,
CASP6, SYDE2, ACP5, BOK, OR5M8, GGCX, ATAD3C, BEST2, KRT20, ERCC6L2, FGG, TSPAN3, DPF1, HDAC11, PPIL6, MINDY4, LRP2, OPN1LW, IFT172, EEF1D, MAP1LC3C, AS3MT, VWA5B2, B3GLCT, TBC1D10B,
SLCO4C1, PCK2, RAB9B, CNTN4, CC2D2B, RBP7, ARMCX5, TAFA2, P4HTM, SETD7, PARP12, DNASE1L2, AP1G2, TMEM202, MPG, TAS2R8, LY75, SLC25A27, CFAP157, PRDM8, GRAMD1B, LRRC8E, MAN2B1, PDZD4, ATG4D,
VAX2, LIPG, ACSBG1, ADRB3, STYXL1, PRRT1, SRCIN1, TCIM, SERINC2, SLC22A2, NEO1, SHC4, ARMH2, H2BC1, RTN2, FAM47C, GABRR1, MYCBPAP, TRMT61B, ENTR1, STOX2, UBE2L6, TDRD12, EFCAB6, ABCG8,
RFX2, MTMR11, FRMD6, NBEA, ZNF491, TMEM37, SRRM5, TRAK2, SH3GL3, CARD6, NTF3, OSBPL5, PLA2G4D, CHD6, LIMS2, FAM111B, NTMT2, SOWAHD, ANXA4, PHRF1, POU3F4, NLGN4X, TMEM35B, NPW, PDE8A,
HS6ST3, GPR87, EXOC6B, TRIM62, PNPLA5, ATF6, FLG, RFX3, CYP2J2, TAS2R46, NKAIN4, GIP, EXD1, LGALS3BP, SSMEM1, PTPRM, DRAM2, TLE4, TMPRSS5, EPHA1, LIPE, ZNF782, TAPBPL, ZNF33A, FIBP,
TMEM240, SLC45A1, AGRN, ESYT1, OLAH, CCDC142, SOCS7, LIG4, ABHD1, TCEANC, LTBP2, XCL2, MIB2, HOXB8, CX3CL1, GCC1, HEATR4, MMRN1, NCKAP5, STK26, SLC5A11, SPMAP2, ZNF507, CACNA2D1, ZNF134,
IGFLR1, PTPN3, TRIM27, OXGR1, FAM131A, ANKRD7, TMC3, AGO1, ASB18, TMEM14C, GRIA1, ANXA1, ELOVL6, SMIM22, NRN1, HBZ, CPSF4L, LCT, GDF9, DYM, ABHD13, FGF9, SNX1, CAMSAP1, TNRC18,
BLOC1S2, ITGA9, SOFU1, ACOT13, SAG, SORBS1, FPR3, ANKRD2, ZNF579, SLC22A14, MFGE8, CCDC50, ZNF576, FICD, ULK1, FCRLB, ZNF14, SH3PXD2A, AVPI1, NAB2, RINL, MAL, REX1BD, PGLYRP1, NEUROG3,
IBSP, LACTB, GALK1, TRIP11, RALGAPA1, PLAC9, ABCG1, KRTAP20-3, LY6K, BMAL1, GABRB3, C6orf52, TAS2R10, TFF2, DEGS2, WFDC6, MORN5, ZNF181, TMEM178B, ATP13A5, GALC, HNRNPH2, FOXN3, ZDHHC19, LGALS7B,
CCDC182, MARVELD3, CD99L2, UGT1A8, CCPG1, IGDCC3, MAGEB6, MTFP1, LRP12, PRSS22, FAM135B, TMEM74B, CUBN, CLEC11A, MAGEB18, CR2, DOK6, GRIK1, PNPLA3, COL17A1, TMPRSS4, NUDT3, TIGAR, CHRFAM7A, PRMT8,
CLEC1A, RGN, TBC1D2B, BET1L, SLC24A5, VGLL4, MYOZ3, STS, NIPSNAP3A, OR9A4, KCNV2, RABEP2, OR52K1, ACYP2, CENPV, TUBB4A, UBXN7, SIGLEC1, SCARB1, CDC20B, OSMR, STC2, C6orf120, RABEP1, PPARA,
PIR, RAPGEF5, CHST15, IFNL2, TBX2, PCDHB6, CFAP126, TRIQK, TAS2R3, CHM, PCDHGA2, CILP2, PREX2, STRADA, CDH9, KRTAP10-1, CSMD1, SATB1, LRRC43, PRKAG3, EFNA3, GPR137C, FBXO41, DSC1, RNF26,
ZNF32, CROCC, ARFGEF1, KCNK17, TRPC7, RAB4A, PIK3CB, CATSPER3, TARM1, DENND4B, COL6A3, PRDX5, GTF2A1L, THEM5, ZFAND3, DTD1, FAM171B, PIF1, TYROBP, MAGEB17, BPNT2, KRTAP25-1, MEGF9, KLF9, PTGR1,
QRICH2, ZNF385B, TMEM154, SCN3B, ZNF266, PMP2, CEP164, ZDHHC3, HOXA13, P2RY14, PTPN5, ZNF428, STK38L, GIMAP7, FAT1, SAXO2, SLC6A16, EPB41L3, FBXL15, UHRF2, SERPINB5, CRACR2B, SYNGR2, APOBEC3B, SPNS2,
PIK3C2A, SHROOM1, PI16, COL4A2, AK9, DUSP19, MRGPRF, PSAPL1, STARD8, CD320, FAM228A, OAS3, SLC22A1, TUFT1, ZNF564, KIAA0930, YPEL4, ITGB6, RNF39, SRPX2, PHC2, EHD3, SULT6B1, LRRN1, ACTL7B,
RPL41, DCAF12L2, ASF1B, DGKB, KRTAP20-2, DLX5, ICOSLG, PERP, ACOT4, SLC46A2, PDE1C, XPA, BMP3, MAP3K6, TRIP10, MYO1D, CRYBA4, SLC35G1, KCND3, CIMAP2, ZNF860, SMARCD3, PPFIBP1, SIX4, TANK,
AHSG, DNAH5, ZNF668, RNF207, SGSM2, FAM131C, METTL8, OR5K4, ZNF540, FBXO31, GAPDHS, FOS, GDA, RASL11B, PEX11A, USP53, MEIOC, NLGN2, FLT1, SVEP1, XKR8, KALRN, TEX13B, PRKACG, TRIM58,
HNMT, COCH, EFNB3, BNIP3, ODF1, WIPF2, CDC25C, SIPA1, PLB1, CNRIP1, ZFP69, POU4F3, RNF135, IGF2, RAB25, LCMT2, SPATA16, FRMPD1, FOLR1, ANKS1B, PON1, CCM2L, PDXP, WWP2, CA4,
LYRM2, OR10A3, ATF3, VAPB, COL4A1, DCANP1, EMB, REG1B, MAB21L3, ENOX2, C10orf53, SVBP, VRTN, NHLRC1, OR51M1, TRPM6, PMS1, NME5, SPAG4, C1orf146, KDM3A, HTR1D, CYP3A5, WSCD2, TMEM100,
OR1L4, PLCB1, SCAND3, KLHL26, RIOK3, CHRNB4, PLXNB1, LMTK2, RNF103, R3HDM4, ATXN3L, TSPAN33, BFAR, PAX4, DTWD2, PPTC7, IDUA, NAA30, DYRK2, NKX2-1, RETREG1, MAN2A1, MYL7, BFSP2, SPATA20,
MMP15, OR52E6, RGS7BP, CAVIN3, CD63, CCDC15, ZSCAN31, CDR2L, CD22, NSMF, GLT8D2, DYNC2H1, OR51B6, CD151, HEBP2, SPINK5, SP5, FSD1, SLC6A11, MAP6, CEACAM1, APEX1, SLC49A4, GNAQ, ATP8B3,
RANGRF, NT5C2, MATK, CYBRD1, OSGEPL1, NR1I2, LAMB3, FAM216B, NPAS3, ERICH1, ZKSCAN5, GGN, PPT2, DCUN1D2, NHERF1, ZNF517, ADGRE1, IP6K3, UTF1, ZNF469, MIOX, ACSM2B, ITIH6, CASP8, PIK3C2G,
PLEKHG7, PSKH1, TIMM10B, PLA2G1B, GPS2, CTTNBP2NL, KRT39, MIEF1, DCN, CYTH1, TMEM179, C19orf33, NLRP6, BCL9L, EFHD2, SLFNL1, PNPLA6, UNK, TEX22, FCN2, PIGV, WDR41, RAC3, TNFRSF6B, CDS1,
AKAP10, RTL8C, CARNMT1, FST, CYP11B2, DECR1, H3C12, SLC12A4, BLOC1S1, HK2, SLC6A15, RMND5A, DYNLT2, FSD1L, IL17RA, IL18, CLDN19, GABRA6, CCDC62, ASTL, LANCL1, LRRC1, PLAG1, LST1, MATN4,
LAMTOR1, KMT2B, OPCML, FRMD1, CNGA2, KRABD1, RALGDS, RHOT2, POFUT4, MCF2, TBX4, LHX6, ACYP1, TBK1, C6orf15, ZNF440, ZNF844, RYR2, ABRAXAS1, SLCO1A2, IQSEC1, GPX6, DPEP3, INSL5, LRRC70,
SCN8A, PARPBP, SNX33, SCIMP, CIC, CHRDL2, QRICH1, EN1, ASAP3, HHIP, SPATA12, SYT1, PIP4K2C, RAB4B, FBXL8, RABL2A, TEKT4, COMMD6, MPP4, ASB15, SLC4A1AP, ING4, B9D2, SLC16A13, TMEM221,
COL10A1, ARSH, EVA1C, PEAK1, TMTC4, GON4L, S100A14, ZNG1A, NEURL1B, TESK1, BCL2A1, VWA8, FXR2, NAV1, TREX1, SLC8B1, WHR1, OAZ2, GAS2, ANKRD40, KPLCE, CAPN3, ANK2, PCNX3, OTUD7A,
PTGER1, CALR3, P2RX7, SLFN14, SNTB2, PINLYP, SLC12A3, SYCN, TIAM2, INPP5E, OBSCN, ADA2, CHD2, ACVR1, TCF7L1, ETV3L, NOG, CAMKK1, ARMS2, ANXA8L1, PGAP2, PLSCR3, TRIM47, SPRR4, CD274,
LBHD1, MYNN, NDUFA7, ADAM7, NPTX2, ACSM5, GPR15, DBX2, GOLGA6B, CCNI2, AURKAIP1, H1-8, SHISAL1, NISCH, FCGR2A, REC8, U2AF1L4, H1-5, IL6, CD33, SNX8, GPATCH1, MAMSTR, ACAP3, ZNF586,
LYSMD2, PIN1, MTUS2, MT1M, PPM1N, FAN1, OR51L1, BORCS5, SYNGAP1, TBX3, CIMAP3, ABCD4, STEAP1, FES, HYLS1, PDE12, CACNG7, CTPS2, NUDT16L1, FGFR1OP2, PGAP3, NDRG1, TRMT10A, VASH2, ABI3,
NEK10, HNRNPA0, SNAP29, UBXN2B, POGLUT3, ANKRD37, IGFBPL1, FAM227B, TEX14, HSD11B2, RRP8, GSTM3, SLC25A33, TBX22, PROM1, PIGG, CRLF1, TEPSIN, PAQR8, FAM185A, PLA2R1, ZNF441, SLC6A9, HTR2B, GDF2,
OTC, ARMH4, FOSB, CEMP1, CEBPD, NR2F6, EFHC1, GRIP1
